# naive B-cells

Organism: Homo sapiens
Source: xCell

Signature 1 from BLUEPRINT (8):
MS4A1, CD72, CXCR5, SPIB, TCL1A, CD19, BLK, FCRL2

Signature 2 from BLUEPRINT (18):
FCRL2, TSPAN13, CCR6, GPR18, CD19, CXCR5, SPIB, CD180, CD79B, TCL1A, MS4A1, BLK, MGAT5, UTP6, CD72, MBD4, CD22, TREML2

Signature 3 from BLUEPRINT (9):
- CD180 (CD180 molecule)
- CD19 (CD19 molecule)
- TCL1A (TCL1 family AKT coactivator A)
- SPIB (Spi-B transcription factor)
- MS4A1 (membrane spanning 4-domains A1)
- BLK (BLK proto-oncogene, Src family tyrosine kinase)
- CD72 (CD72 molecule)
- CXCR5 (C-X-C motif chemokine receptor 5)
- FCRL2 (Fc receptor like 2)

Signature 1 from HPCA (28):
- DSP (desmoplakin)
- FCRL2 (Fc receptor like 2)
- STAG3 (STAG3 cohesin complex component)
- CSNK1G3 (casein kinase 1 gamma 3)
- GMFB (glia maturation factor beta)
- PWP1 (PWP1 homolog, endonuclein)
- AP3B1 (adaptor related protein complex 3 subunit beta 1)
- EGOT (eosinophil granule ontogeny transcript)
- RRAS2 (RAS related 2)
- PNOC (prepronociceptin)
- STAP1 (signal transducing adaptor family member 1)
- MBD4 (methyl-CpG binding domain 4, DNA glycosylase)
- CD19 (CD19 molecule)
- SIPA1L3 (signal induced proliferation associated 1 like 3)
- BLK (BLK proto-oncogene, Src family tyrosine kinase)
- PRDM4 (PR/SET domain 4)
- GCM1 (GCM transcription factor 1)
- CD79A (CD79a molecule)
- CD22 (CD22 molecule)
- CD37 (CD37 molecule)
- FCER2 (Fc epsilon receptor II)
- MFN1 (mitofusin 1)
- MS4A1 (membrane spanning 4-domains A1)
- GGA2 (golgi associated, gamma adaptin ear containing, ARF binding protein 2)
- DEF8 (differentially expressed in FDCP 8 homolog)
- SNX2 (sorting nexin 2)
- P2RY10 (P2Y receptor family member 10)
- CD72 (CD72 molecule)

Signature 2 from HPCA (29):
- AP3B1 (adaptor related protein complex 3 subunit beta 1)
- CD19 (CD19 molecule)
- CD1A (CD1a molecule)
- CD22 (CD22 molecule)
- CD37 (CD37 molecule)
- CD72 (CD72 molecule)
- CD79A (CD79a molecule)
- CSNK1G3 (casein kinase 1 gamma 3)
- DEF8 (differentially expressed in FDCP 8 homolog)
- DSP (desmoplakin)
- EGOT (eosinophil granule ontogeny transcript)
- FCER2 (Fc epsilon receptor II)
- FCRL2 (Fc receptor like 2)
- GGA2 (golgi associated, gamma adaptin ear containing, ARF binding protein 2)
- GMFB (glia maturation factor beta)
- MBD4 (methyl-CpG binding domain 4, DNA glycosylase)
- MFN1 (mitofusin 1)
- MGAT5 (alpha-1,6-mannosylglycoprotein 6-beta-N-acetylglucosaminyltransferase)
- MS4A1 (membrane spanning 4-domains A1)
- P2RY10 (P2Y receptor family member 10)
- PNOC (prepronociceptin)
- PRDM4 (PR/SET domain 4)
- PWP1 (PWP1 homolog, endonuclein)
- RRAS2 (RAS related 2)
- SIPA1L3 (signal induced proliferation associated 1 like 3)
- SNX2 (sorting nexin 2)
- STAG3 (STAG3 cohesin complex component)
- STAP1 (signal transducing adaptor family member 1)
- VPREB3 (V-set pre-B cell surrogate light chain 3)

Signature 3 from HPCA (38):
AP3B1 ARMH3 BLK CAPN3 CD19 CD1A CD22 CD37 CD72 CD79A CD79B CSNK1G3 DEF8 DSP EGOT FCER2 FCRL2 GCM1 GGA2 GMFB HSPA4 MBD4 MCM9 MFN1 MGAT5
MS4A1 P2RY10 PNOC PRDM4 PWP1 RRAS2 SIPA1L3 SMC6 SNX2 SP140 STAG3 STAP1 VPREB3

Signature 1 from NOVERSHTERN (47):
TCL1B GNG3 MS4A1 WDR74 CAPN3 DSP SDK2 ADAM20 KHDRBS2 ZNF154 MYO3A PAX5 CD22 SYN3 PRDM4 FCER2 TSPAN13 TCL1A SMC6 UBE2O TCL6 BMP3 P2RY10 RRAS2 PYGM
BCL2L10 DAZL MYBPC2 MMP17 USP6 CD72 FRS2 GGA2 CD19 COL19A1 MAP3K9 CSNK1G3 CACNA1F PHKG1 MATN1 PRDM2 USP7 GPR18 SIPA1L3 RBM15 AKAP6 CXCR5

Signature 2 from NOVERSHTERN (38):
ADAM20, AKAP6, BMP3, CACNA1F, CAPN3, CD19, CD22, CD72, COL19A1, CSNK1G3, CXCR5, DAZL, FCER2, FRS2, GGA2, GNG3, KHDRBS2, MAP3K9, MMP17, MS4A1, MYBPC2, P2RY10, PAX5, PHKG1, PRDM2,
PRDM4, RRAS2, SIPA1L3, SMC6, SYN3, TCL1A, TCL1B, TCL6, TSPAN13, UBE2O, USP6, USP7, WDR74

Signature 3 from NOVERSHTERN (69):
- ADAM20 (ADAM metallopeptidase domain 20)
- AKAP6 (A-kinase anchoring protein 6)
- BCL2L11 (BCL2 like 11)
- BMP3 (bone morphogenetic protein 3)
- CACNA1F (calcium voltage-gated channel subunit alpha1 F)
- CAPN3 (calpain 3)
- CD19 (CD19 molecule)
- CD1A (CD1a molecule)
- CD22 (CD22 molecule)
- CD72 (CD72 molecule)
- CDK13 (cyclin dependent kinase 13)
- CIITA (class II major histocompatibility complex transactivator)
- COL19A1 (collagen type XIX alpha 1 chain)
- CSNK1G3 (casein kinase 1 gamma 3)
- CUBN (cubilin)
- CXCR5 (C-X-C motif chemokine receptor 5)
- DAZL (deleted in azoospermia like)
- DSP (desmoplakin)
- FCER2 (Fc epsilon receptor II)
- FCRL2 (Fc receptor like 2)
- FRS2 (fibroblast growth factor receptor substrate 2)
- GGA2 (golgi associated, gamma adaptin ear containing, ARF binding protein 2)
- GH1 (growth hormone 1)
- GNG3 (G protein subunit gamma 3)
- HLA-DOA (major histocompatibility complex, class II, DO alpha)
- KHDRBS2 (KH RNA binding domain containing, signal transduction associated 2)
- LY9 (lymphocyte antigen 9)
- MAP3K9 (mitogen-activated protein kinase kinase kinase 9)
- MARCHF8 (membrane associated ring-CH-type finger 8)
- MATN1 (matrilin 1)
- MMP17 (matrix metallopeptidase 17)
- MS4A1 (membrane spanning 4-domains A1)
- MYBPC2 (myosin binding protein C2)
- N4BP3 (NEDD4 binding protein 3)
- NOC3L (NOC3 like DNA replication regulator)
- P2RY10 (P2Y receptor family member 10)
- PAX5 (paired box 5)
- PGAM2 (phosphoglycerate mutase 2)
- PHKG1 (phosphorylase kinase catalytic subunit gamma 1)
- PIKFYVE (phosphoinositide kinase, FYVE-type zinc finger containing)
- POU2F1 (POU class 2 homeobox 1)
- PRDM2 (PR/SET domain 2)
- PRDM4 (PR/SET domain 4)
- PRKCB (protein kinase C beta)
- PTCH2 (patched 2)
- PYGM (glycogen phosphorylase, muscle associated)
- RB1 (RB transcriptional corepressor 1)
- RBM15 (RNA binding motif protein 15)
- RERE (arginine-glutamic acid dipeptide repeats)
- RRAS2 (RAS related 2)
- SDK2 (sidekick cell adhesion molecule 2)
- SIPA1L3 (signal induced proliferation associated 1 like 3)
- SLC30A4 (solute carrier family 30 member 4)
- SMC6 (structural maintenance of chromosomes 6)
- SNTG2 (syntrophin gamma 2)
- STAG3 (STAG3 cohesin complex component)
- SYN3 (synapsin III)
- TBC1D5 (TBC1 domain family member 5)
- TCL1A (TCL1 family AKT coactivator A)
- TCL1B (TCL1 family AKT coactivator B)
- TCL6 (T cell leukemia/lymphoma 6)
- TRA2B (transformer 2 beta homolog)
- TRAPPC9 (trafficking protein particle complex subunit 9)
- TSPAN13 (tetraspanin 13)
- UBE2O (ubiquitin conjugating enzyme E2 O)
- USP6 (ubiquitin specific peptidase 6)
- USP7 (ubiquitin specific peptidase 7)
- WDR74 (WD repeat domain 74)
- ZNF154 (zinc finger protein 154)
